GO term: aldose reductase (NADPH) activity
Species: Macaca mulatta
Database: Gene Ontology annotations
Description: Catalysis of the reaction: an alditol + NADP+ = an aldose + NADPH + H+.
Identifier: GO:0004032
Synonyms: alditol:NADP+ 1-oxidoreductase activity
Parent terms: is a alcohol dehydrogenase (NADP+) activity
Aspect: molecular function
Evidence codes: IBA biological aspect of ancestor; IEA electronic annotation; ISS sequence or structural similarity

Genes annotated directly (5):
- LOC711440 (aldo-keto reductase family 1 member C3): enables, IBA; IEA
- AKR1C1 (aldo-keto reductase family 1, member C1 (dihydrodiol dehydrogenase 1; 20-alpha (3-alpha)-hydroxysteroid dehydrogenase)): enables, ISS
- AKR1A1 (aldo-keto reductase family 1 member A1): enables, IBA; IEA
- ADH4 (alcohol dehydrogenase 4 (class II), pi polypeptide): enables, IEA
- AKR1B1 (aldo-keto reductase family 1 member B): enables, IEA; IBA

Genes annotated directly: enables, IBA (5):
- AKR1C2 (aldo-keto reductase family 1, member C2)
- LOC713150 (aldo-keto reductase family 1 member B10)
- AKR1D1 (aldo-keto reductase family 1 member D1)
- LOC722496 (aldo-keto reductase family 1 member C8)
- AKR1E2 (aldo-keto reductase family 1 member E2)
